microRNA set: negative regulation of epithelial cell differentiation (GO:0030857)
Species: Homo sapiens
Database: miEAA, GO Annotations indirect mature

microRNAs (72):
hsa-miR-103a-3p hsa-miR-106a-5p hsa-miR-106b-5p hsa-miR-107 hsa-miR-1238-3p hsa-miR-124-3p hsa-miR-125a-5p hsa-miR-1261 hsa-miR-130b-3p hsa-miR-15a-5p hsa-miR-15b-5p hsa-miR-16-5p hsa-miR-17-5p hsa-miR-181a-5p hsa-miR-1911-3p hsa-miR-192-5p hsa-miR-194-5p hsa-miR-199a-5p hsa-miR-200c-3p hsa-miR-203a-3p hsa-miR-208a-5p hsa-miR-208b-5p hsa-miR-20a-5p hsa-miR-20b-5p hsa-miR-21-5p
hsa-miR-24-3p hsa-miR-26b-5p hsa-miR-27a-3p hsa-miR-29b-3p hsa-miR-3140-3p hsa-miR-3201 hsa-miR-335-5p hsa-miR-338-5p hsa-miR-34a-5p hsa-miR-34b-5p hsa-miR-34c-5p hsa-miR-3609 hsa-miR-3973 hsa-miR-409-3p hsa-miR-4277 hsa-miR-4463 hsa-miR-4468 hsa-miR-4514 hsa-miR-4517 hsa-miR-451a hsa-miR-4645-5p hsa-miR-4673 hsa-miR-4691-5p hsa-miR-4692 hsa-miR-4722-5p
hsa-miR-4791 hsa-miR-4796-3p hsa-miR-5004-3p hsa-miR-5193 hsa-miR-519d-3p hsa-miR-520g-3p hsa-miR-520h hsa-miR-526b-3p hsa-miR-548ah-5p hsa-miR-556-5p hsa-miR-584-3p hsa-miR-6165 hsa-miR-627-3p hsa-miR-660-3p hsa-miR-670-3p hsa-miR-6749-3p hsa-miR-6753-5p hsa-miR-6792-3p hsa-miR-7-5p hsa-miR-766-5p hsa-miR-873-5p hsa-miR-93-5p
